microRNA set: NONMMUG018369
Species: Mus musculus
Database: miEAA, NPInter mature

microRNAs (2):
mmu-miR-542-3p, mmu-miR-6539
